Organism: Homo sapiens
Source: Enrichr library Rummagene signatures
Set type: gene sets mined from supplementary tables of open-access papers
Resource: https://rummagene.com/

Labelled down (16):
GNS, OSTF1, ANXA5, PYGL, PLOD3, EFHD2, ANXA3, BLVRB, STX7, ANXA1, TLR7, MMP14, CALD1, ADAM8, HEBP1, LPP

Gene list: PMC8168470-Table 5.Xlsx-Casp-1 GSDMD down-GSE116347CT26
Study: PMC8168470, GSE116347
